Organism: Homo sapiens
Source: Rat Genome Database disease ontology annotations
Evidence codes: EXP inferred from experiment; IAGP association of genotype and phenotype

Genes annotated directly (9):
- TCN1 (transcobalamin 1): EXP from CTD PMID:4627864
- SLC19A2 (solute carrier family 19 member 2): IAGP PMID:10391221; IAGP from ClinVar PMID:23638917
- AMN (amnion associated transmembrane protein): IAGP from ClinVar; IAGP from ClinVar PMID:12590260; IAGP from ClinVar PMID:17576681; 3 more | susceptibility, IAGP PMID:12590260
- CUBN (cubilin): IAGP from ClinVar; IAGP from ClinVar PMID:10080186; IAGP from ClinVar PMID:15024727; 6 more
- TLN1 (talin 1): IAGP from ClinVar PMID:25741868
- TCN2 (transcobalamin 2): EXP from CTD PMID:4627864; IAGP PMID:7849710
- CBLIF (cobalamin binding intrinsic factor): IAGP from ClinVar PMID:14576042
- MAOB (monoamine oxidase B): EXP from CTD PMID:7430361
- DHFR (dihydrofolate reductase): EXP from CTD PMID:21310276

Further genes annotated to more specific terms (7):
- MTRR (5-methyltetrahydrofolate-homocysteine methyltransferase reductase)
- PER3 (period circadian regulator 3)
- SLC19A1 (solute carrier family 19 member 1)
- MTHFD1 (methylenetetrahydrofolate dehydrogenase, cyclohydrolase and formyltetrahydrofolate synthetase 1)
- MMADHC (metabolism of cobalamin associated D)
- LOC126860871
- MTR (5-methyltetrahydrofolate-homocysteine methyltransferase)

Disease: megaloblastic anemia
A macrocytic anemia that is characterized by inhibition of DNA synthesis during red blood cell production.
Identifier: DOID:13382
Synonyms: megaloblastic anaemia; megaloblastic anemias; recessive hereditary megaloblastic anaemia 1
Parent terms: is a macrocytic anemia
Child terms with annotated genes: combined immunodeficiency and megaloblastic anemia with or without hyperhomocysteinemia (1); thiamine-responsive megaloblastic anemia syndrome (1); pernicious anemia (1); Folate-Responsive Megaloblastic Anemia (1); Megaloblastic Anemia due to Dihydrofolate Reductase Deficiency (1); Imerslund-Grasbeck Syndrome (4); Homocystinuria-Megaloblastic Anemia (4)
